Gene list: MP_EMBRYONIC_LETHALITY_AT_IMPLANTATION
Species: Mus musculus
Database: MSigDB 2026.2.Mm, Mammalian Phenotype Ontology
Description: death due to failure of implantation (Mus: E4.5)
Exact source: MP:0008527

Members (41):
a, Actb, Alg14, B3galnt1, Bsg, Cnot3, Ctcf, Dnajc2, Dsg2, Eftud2, Egfr, Flii, Hspa5, Klf5, Mbtps1, Mcl1, Med28, Nusap1, Orc1, Pafah1b1, Pkm, Ptpn11, Rock1, Rpl38, Sap130,
Smarcb1, Smg6, Taf12, Taf5, Tbp, Thoc1, Topbp1, Tsix, Tyr, Uba1, Ube2q1, Vezt, Zc3h4, Zfp830, Znhit1, Znhit2
